Organism: Mus musculus
Source: Alliance of Genome Resources disease annotations
Evidence codes: IEA electronic annotation; TAS traceable author statement

Associated genes (1):
- Emg1 (EMG1 N1-specific pseudouridine methyltransferase): implicated, TAS (Emg1<tm1.1Btr>) PMID:25708872 | implicated via orthology, IEA based on EMG1 (Hsa), EMG1 (Sce)

Disease: Bowen-Conradi syndrome
A syndrome that is characterized by growth delays, failure to thrive and malformations of the head and face that results in infantile death, has material basis in homozygous mutation in the EMG1 gene on chromosome 12p13.
Identifier: DOID:0050684
Synonyms: Bowen-Conradi Hutterite syndrome; Bowen Hutterite syndrome; BWCNS
Parent terms: is a autosomal recessive disease; is a syndrome; is a Fetal Growth Retardation; is a Psychomotor Disorders
